GO term: trigeminal ganglion development
Species: Danio rerio
Database: Gene Ontology annotations
Description: The process whose specific outcome is the progression of a trigeminal ganglion over time, from its formation to the mature structure.
Identifier: GO:0061551
Parent terms: is a cranial ganglion development
Aspect: biological process
Evidence codes: IGI genetic interaction; IMP mutant phenotype

Genes annotated directly (2):
- diras1b (DIRAS family GTPase 1b): acts upstream of or within, IGI with ZFIN:ZDB-MRPHLNO-161222-1, ZFIN:ZDB-MRPHLNO-161222-2 PMID:26635085; IGI with ZFIN:ZDB-MRPHLNO-161222-3, ZFIN:ZDB-MRPHLNO-161222-4 PMID:26635085; IMP PMID:26635085
- mib1 (MIB E3 ubiquitin protein ligase 1): acts upstream of or within, IMP PMID:9007241
